Organism: Mus musculus
Source: TFLink, small- and large-scale evidence

Targets (8):
- Ccz1 (CCZ1 vacuolar protein trafficking and biogenesis associated)
- Meaf6 (MYST/Esa1-associated factor 6)
- Por (cytochrome p450 oxidoreductase)
- Mt-Cyb
- Rnf19b (ring finger protein 19B)
- Mtnd6
- Tdpoz4 (TD and POZ domain containing 4)
- Nadk (NAD kinase)

Transcription factor: Dzip3 (DAZ interacting protein 3, zinc finger)
